Organism: Rattus norvegicus
Source: Gene Ontology annotations
Aspect: biological process
Evidence codes: IBA biological aspect of ancestor; IEA electronic annotation; ISO sequence orthology

Genes annotated directly (3):
- Sectm1a (secreted and transmembrane 1A): involved in, IBA; ISO
- Sectm1b (secreted and transmembrane 1B): involved in, IBA
- Sash3 (SAM and SH3 domain containing 3): acts upstream of or within, ISO

Genes annotated directly: involved in, ISO (9):
- B2m (beta-2 microglobulin)
- Nmur1 (neuromedin U receptor 1)
- Xcl1 (X-C motif chemokine ligand 1)
- RT1-CE16 (RT1 class I, locus CE16)
- Nmu (neuromedin U)
- Fzd5 (frizzled class receptor 5)
- Cd7 (Cd7 molecule)
- Cd55 (CD55 molecule (Cromer blood group))
- Traf6 (TNF receptor associated factor 6)

Genes annotated directly: involved in, IEA; ISO (4):
Traf2, Map3k7, Tnfsf4, Malt1

Further genes annotated to more specific terms (15):
- Arid5a (AT-rich interaction domain 5A)
- Cd81 (Cd81 molecule)
- Dennd1b (DENN domain containing 1B)
- Gata3 (GATA binding protein 3)
- Il18 (interleukin 18)
- Il18r1 (interleukin 18 receptor 1)
- Il1b (interleukin 1 beta)
- Il1r1 (interleukin 1 receptor type 1)
- Il4 (interleukin 4)
- Il6 (interleukin 6)
- Nlrp3 (NLR family, pyrin domain containing 3)
- Prkcz (protein kinase C, zeta)
- Rsad2 (radical S-adenosyl methionine domain containing 2)
- Slamf1 (signaling lymphocytic activation molecule family member 1)
- Tbx21 (T-box transcription factor 21)

GO term: positive regulation of T cell cytokine production
Any process that activates or increases the frequency, rate, or extent of T cell cytokine production.
Identifier: GO:0002726
Synonyms: positive regulation of T lymphocyte cytokine production; positive regulation of T-cell cytokine production; positive regulation of T-lymphocyte cytokine production; up regulation of T cell cytokine production; up-regulation of T cell cytokine production; upregulation of T cell cytokine production
Parent terms: is a positive regulation of T cell mediated immunity; is a positive regulation of cytokine production involved in immune response; is a regulation of T cell cytokine production
Regulates: positively regulates T cell cytokine production
Child terms with annotated genes: positive regulation of T-helper 2 cell cytokine production (9); positive regulation of T-helper 1 cell cytokine production (8)
